Organism: Homo sapiens
Source: Harmonizome dataset GeneRIF Biological Term Annotations
Set type: biological term
Association: gene-biological term associations from literature-supported statements describing functions of genes
Measurement: association by literature curation

Genes (22):
- ACHE (acetylcholinesterase (Yt blood group))
- AK2 (adenylate kinase 2)
- ARMS2 (age-related maculopathy susceptibility 2)
- CFH (complement factor H)
- CSK (C-terminal Src kinase)
- DBI (diazepam binding inhibitor, acyl-CoA binding protein)
- DDC (dopa decarboxylase)
- EGFR (epidermal growth factor receptor)
- FOS (Fos proto-oncogene, AP-1 transcription factor subunit)
- GABRA3 (gamma-aminobutyric acid type A receptor subunit alpha3)
- GFRA1 (GDNF family receptor alpha 1)
- GFRA2 (GDNF family receptor alpha 2)
- H6PD (hexose-6-phosphate dehydrogenase/glucose 1-dehydrogenase)
- IL12B (interleukin 12B)
- IL23A (interleukin 23 subunit alpha)
- LNPK (lunapark, ER junction formation factor)
- MIR27B (microRNA 27b)
- MTOR (mechanistic target of rapamycin kinase)
- NCR1 (natural cytotoxicity triggering receptor 1)
- PECAM1 (platelet and endothelial cell adhesion molecule 1)
- TNFRSF10B (TNF receptor superfamily member 10b)
- TOR1A (torsin family 1 member A)

Set: reticular
